Organism: Homo sapiens
Source: miEAA, miRPathDB GO Biological process mature

microRNAs (4):
hsa-miR-1-3p, hsa-miR-200b-3p, hsa-miR-200c-3p, hsa-miR-429

microRNA set: transmembrane receptor protein tyrosine phosphatase signaling pathway
